GO term: cardiac muscle cell-cardiac muscle cell adhesion
Species: Rattus norvegicus
Database: Gene Ontology annotations
Description: The attachment of one cardiomyocyte to another cardiomyocyte via adhesion molecules.
Identifier: GO:0086042
Synonyms: cardiomyocyte-cardiomyocyte adhesion
Parent terms: is a homotypic cell-cell adhesion
Child terms with annotated genes: AV node cell-bundle of His cell adhesion involved in cell communication (1); bundle of His cell-Purkinje myocyte adhesion involved in cell communication (6)
Aspect: biological process
Evidence codes: IEA electronic annotation; ISO sequence orthology

Genes annotated directly (1):
- Dsc2 (desmocollin 2): involved in, IEA; ISO

Further genes annotated to more specific terms (6):
- Dsp (desmoplakin)
- Ctnna3 (catenin alpha 3)
- Pkp2 (plakophilin 2)
- Jup (junction plakoglobin)
- Dsg2 (desmoglein 2)
- Cxadr (CXADR cell adhesion molecule)
